Set: thiol-dependent ubiquitin-specific protease activity (GO:0004843)
Species: Drosophila melanogaster
Database: FlyEnrichr library GO Molecular Function 2018
Set type: genes annotated to a Gene Ontology molecular function

Genes (38):
- ALiX (ALG-2 interacting protein X)
- caly (calypso)
- CG2224 (uncharacterized protein)
- CG3251 (uncharacterized protein)
- CG4968 (uncharacterized protein)
- CG7857 (uncharacterized protein)
- CYLD (Cylindromatosis)
- Duba (Deubiquitinating enzyme A)
- DUBAI (Deubiquitinating apoptotic inhibitor)
- eIF3f1 (eukaryotic translation initiation factor 3 subunit f1)
- eIF3f2 (eukaryotic translation initiation factor 3 subunit f2)
- faf (fat facets)
- Josd (Josephin domain containing)
- not (non-stop)
- otu (ovarian tumor)
- puf (puffyeye)
- Rpn11 (Regulatory particle non-ATPase 11)
- scny (scrawny)
- trbd (trabid)
- Uch (Ubiquitin carboxy-terminal hydrolase)
- Uch-L5 (Ubiquitin carboxy-terminal hydrolase L5)
- Uch-L5R (Uch-L5-related)
- Usp1 (Ubiquitin specific protease 1)
- Usp10 (Ubiquitin specific protease 10)
- Usp12-46 (Ubiquitin-specific protease 12/46)
- Usp14 (Ubiquitin specific protease 14)
- Usp15-31 (Ubiquitin specific protease 15/31)
- Usp16-45 (Ubiquitin specific protease 16/45)
- Usp2 (Ubiquitin specific protease 2)
- Usp20-33 (Ubiquitin specific protease 20/33)
- Usp30 (Ubiquitin specific protease 30)
- Usp32 (Ubiquitin specific protease 32)
- Usp39 (Ubiquitin specific protease 39)
- Usp47 (Ubiquitin specific protease 47)
- Usp5 (Ubiquitin specific protease 5)
- Usp7 (Ubiquitin-specific protease 7)
- Usp8 (Ubiquitin specific protease 8)
- Yod1 (Yod1 deubiquitinase)
